Organism: Homo sapiens
Source: Rat Genome Database disease ontology annotations
Evidence codes: EXP inferred from experiment; IAGP association of genotype and phenotype; ISS sequence or structural similarity

Genes annotated directly (1):
- ERCC4 (ERCC excision repair 4, endonuclease catalytic subunit): EXP from CTD; IAGP from ClinVar; IAGP from OMIM; 7 more

Disease: xeroderma pigmentosum group F
A xeroderma pigmentosum characterized by milder symptoms and later onset of skin cancer that has material basis in homozygous or compound heterozygous mutation in the ERCC4 gene on chromosome 16p13.
Identifier: DOID:0110848
Synonyms: Xeroderma Pigmentosum, Complementation Group F; xeroderma pigmentosum, type F; xeroderma pigmentosum, type F/Cockayne syndrome; xeroderma pigmentosum VI; XP6; XPF
Parent terms: is a xeroderma pigmentosum
